Disease: hemoglobin H disease
Species: Rattus norvegicus
Database: Alliance of Genome Resources disease annotations
Description: An alpha thalassemia that has material basis in contiguous gene deletion of the hemoglobin alpha-1 (HBA1) and alpha-2 (HBA2) genes on one chromosome 16, and a defect, deletional or nondeletional, in either HBA1 or HBA2 on the other.
Identifier: DOID:0110031
Synonyms: alpha thalassemia, haemoglobin H type; alpha thalassemia, hemoglobin H type; alpha-thalassemia intermedia; haemoglobin H disease; haemoglobin H disease, deletional; HBH
Parent terms: is a alpha thalassemia
Evidence codes: IEA electronic annotation

Associated genes (3):
- Hba-a1 (hemoglobin alpha, adult chain 1): implicated via orthology, IEA based on HBA1 (Hsa), HBA2 (Hsa)
- Hba-a3 (hemoglobin alpha, adult chain 3): implicated via orthology, IEA based on HBA2 (Hsa)
- Hba-a2 (hemoglobin alpha, adult chain 2): implicated via orthology, IEA based on HBA1 (Hsa), HBA2 (Hsa)
